Set: GOBP_REGULATION_OF_NUCLEAR_RECEPTOR_MEDIATED_GLUCOCORTICOID_SIGNALING_PATHWAY
Species: Homo sapiens
Database: MSigDB 2026.2.Hs, GO biological process
Description: regulation of nuclear receptor-mediated glucocorticoid signaling pathway
Exact source: GO:2000322

Members (8):
BMAL1, CLOCK, CRY1, CRY2, LMO3, PER1, PHB1, PPP5C
